mmu-miR-1948-3p
Mus musculus, DIANA-TarBase v9

Targets supported by HITS-CLIP (7):
- Bend4 (BEN domain containing 4)
- Chd8 (chromodomain helicase DNA binding protein 8)
- Diaph1 (diaphanous related formin 1)
- Hip1r (huntingtin interacting protein 1 related)
- Mdfic (MyoD family inhibitor domain containing)
- Tex261 (testis expressed gene 261)
- Zfp507 (zinc finger protein 507)
